Organism: Schizosaccharomyces pombe
Source: PomBase single-locus phenotype annotations

Genes whose perturbation gives this phenotype (2):
- map4 (agglutination protein Map4): map4delta (deletion, microscopy) PMID:16857197
- sxa1 (aspartic protease Sxa1): sxa1delta (deletion, Other) PMID:1549128

Phenotype: decreased frequency of conjugation with h- cells
A cell population phenotype in which a smaller than normal proportion of cells in the population undergoes conjugation with wild type h- cells.
Identifier: FYPO:0002521
Synonyms: decreased conjugation with WT h- cells; decreased frequency of conjugation with h minus cells; decreased frequency of mating with h- cells; reduced frequency of conjugation with h- cells
Parent terms: is a decreased conjugation frequency
